# T follicular helper cell differentiation

Organism: Homo sapiens
Source: Harmonizome dataset GO Biological Process Annotations 2025
Set type: biological process
Association: gene-biological process associations from curated gene annotations
Measurement: association by literature curation

The process in which a relatively unspecialized T cell acquires specialized features of a mature T follicular helper cell. (Gene Ontology, GO_0061470)

Genes (8):
- FOXP1 (forkhead box P1)
- GPR183 (G protein-coupled receptor 183)
- ICOS (inducible T cell costimulator)
- ICOSLG (inducible T cell costimulator ligand)
- IL21 (interleukin 21)
- IL6 (interleukin 6)
- PIK3R1 (phosphoinositide-3-kinase regulatory subunit 1)
- TBK1 (TANK binding kinase 1)

Link: http://amigo.geneontology.org/amigo/term/GO:0061470
